GO term: cell cycle G1/S phase transition
Species: Schizosaccharomyces pombe
Database: Gene Ontology annotations
Description: The cell cycle process by which a cell in G1 phase commits to S phase.
Identifier: GO:0044843
Parent terms: is a cell cycle phase transition
Child terms with annotated genes: G1/S transition of mitotic cell cycle (13)
Aspect: biological process
Evidence codes: IEA electronic annotation; IMP mutant phenotype

Genes annotated directly (2):
- pat1 (serine/threonine protein kinase Ran1/Pat1): involved in, IMP PMID:3357510
- puc1 (G1 cyclin Puc1): involved in, IMP PMID:8006074; IEA

Further genes annotated to more specific terms (12):
cdc10, cdc13, cdc2, cig1, cig2, crs1, csk1, hsk1, ppe1, res1, res2, whi5
